TE-9
Homo sapiens, Enrichr library DepMap WG CRISPR Screens Broad CellLines 2019

Set type: genes whose CRISPR knockout reduces the fitness of a cancer cell line
Resource: https://depmap.org/

Genes (402):
ABCB10, ABCG1, ACACA, ACLY, ACTG1, ACTR5, ADAR, ADAT3, ADNP, AGAP2, AIP, AKIRIN1, AMBRA1, AP1G2, APC, ARHGAP23, ARHGEF7, ARID1A, ASB6, ATG2A, ATMIN, ATP5F1A, ATP5MC1, ATP5MG, ATP5PB,
ATP5PF, ATP5PO, BET1, BIRC2, BIRC6, BRD8, BRMS1, C3orf38, CAB39, CABP4, CAMLG, CAND1, CARNS1, CARS2, CBLN1, CCDC106, CCDC12, CCDC137, CCDC51, CCP110, CD164, CDK2AP2, CENPP, CEP135, CEP152,
CEP295, CEP55, CEP97, CHCHD3, CHKA, CHTF18, CIP2A, CIT, CLPP, CLPX, CMIP, COA5, COA6, COQ7, COX10, COX11, COX18, COX19, COX4I1, COX6A1, COX6B1, CPT1A, CS, CSDE1, CST6,
CTTN, CWC25, CYFIP1, CYP4F11, DCPS, DDI2, DDX28, DDX39B, DHX29, DHX30, DHX35, DIDO1, DMAC1, DNAJA1, DPF2, DPPA2, DPPA3, DPPA5, DROSHA, DSCC1, EFR3A, ELOF1, EPC2, ERBB2, ESPN,
FADD, FAM120A2P, FASTKD4, FDX1, FDX2, FECH, FIS1, FITM1, FLII, FOXL2, FOXM1, FOXRED1, FUBP1, GABPB1, GATB, GATC, GOLGA6L6, GOLGA8N, GON4L, GP1BB, GPATCH1, GPHRA, GPI, GPR179, GTF2H2,
GTF3C3, GTPBP10, GTPBP8, H2AC17, H2BC10, H2BC18, H3C1, H3C11, H4C12, HES1, HMBS, HNRNPUL2, HS6ST1, IBA57, IDE, IHO1, ILK, INO80B, ISYNA1, ITGB1, KHDC4, KIAA1143, KIF18B, KIF20A, KIF2C,
KLF5, KMT5A, KPNA6, KRAS, KRT6A, KRTAP10-9, KRTAP5-9, KXD1, LAP3, LCMT1, LCN15, LIG3, LIMS1, LIN37, LINC02875, LRP1B, LRP5, LSM10, LST1, LTB4R2, LTBP3, MALSU1, MAP1LC3B, MARCHF9, MARK2,
MCAT, MCRS1, MDC1, METTL23, MEX3A, MINDY2, MOK, MRM2, MRM3, MRPL1, MRPL22, MRPL23, MRPL24, MRPL30, MRPL37, MRPL44, MRPL46, MRPL47, MRPL48, MRPL51, MRPS17, MRPS18C, MRPS2, MRPS28, MRPS30,
MTERF3, MTERF4, MTG1, MTRF1L, MTRFR, MYB, NARS2, NDUFA10, NDUFA3, NDUFA5, NDUFAF1, NDUFAF5, NDUFAF7, NDUFB2, NDUFB3, NDUFB7, NDUFB9, NDUFC1, NDUFC2, NDUFS1, NDUFS8, NEMF, NFE2L2, NGRN, NISCH,
NLN, NME6, NOA1, NPM3, NR0B2, NSMCE4A, NSUN4, NUP50, OGFR, OMA1, OPA1, OR4N2, OSBP, OST4, PABIR1, PARN, PCGF2, PCM1, PCNX3, PDCD6IP, PDE12, PDZK1IP1, PEF1, PEX1, PEX11B,
PEX26, PFDN4, PGLS, PGPEP1, PIK3CA, PLGLB2, PNISR, POGLUT1, POLG, POLQ, POLR1G, PPME1, PPP1R1B, PPP6R3, PRDX1, PRDX3, PRPF39, PSG8, PSME2, PTAR1, PTCD1, PTDSS1, PTMA, PUM1, PYGM,
PYURF, QRICH1, RAB10, RAB18, RAC3, RAD54L, RAPGEFL1, RBFA, RBIS, RBM15, RBM18, RBSN, RBX1, RDM1, REEP1, REX1BD, REXO2, RFC1, RHEB, RHOA, RMND1, RNF103, RPIA, RPL13A, RPUSD3,
RPUSD4, RRAGA, RTKN, RXRA, SAMD4B, SAP130, SCYL1, SEPHS1, SERF2, SFR1, SH3RF2, SHLD1, SIVA1, SLC16A5, SLC25A19, SLC2A1, SLC30A9, SLC35B2, SLC39A10, SLX9, SMARCA4, SNAI2, SNRPA, SOX15, SPAG5,
SPTSSA, SRD5A3, SREK1, SSB, ST13, ST20, STAMBP, STN1, STRA13, STX4, TAMALIN, TAPT1, TBC1D16, TBP, TBX10, TEF, TEKT2, TESMIN, TFAP4, TFB1M, TIAL1, TIMM17A, TIMMDC1, TIPRL, TM7SF2,
TMCO6, TMEM165, TMEM242, TMEM59L, TMEM82, TNS2, TOMM70, TP53BP1, TRAF2, TRIM49C, TRIT1, TRMT10C, TRMT6, TRNAU1AP, TRUB2, TUBB4B, TUBD1, TWF1, TXN2, UBA6, UBE2C, UBE2G1, UBE2S, UBE3D, UBIAD1,
UQCR10, USP53, VPS16, VPS26A, VPS39, VPS45, VPS72, WARS2, WBP1L, WDR48, WDR54, WDR83, WDTC1, WWTR1, XRCC1, XXYLT1, XYLT2, YBEY, YME1L1, YPEL1, ZC3H13, ZC3H4, ZDHHC24, ZNF133, ZNF506,
ZNF511, ZNF526
